# protein N-acetylglucosaminyltransferase complex

Organism: Canis lupus familiaris
Source: Gene Ontology annotations
Aspect: cellular component
Evidence codes: IEA electronic annotation

A protein complex capable of protein N-acetylglucosaminyltransferase activity, the addition of nucleotide-activated sugars onto the polypeptide according to reaction: UDP-N-acetyl-D-glucosamine + protein = UDP + 4-N-(N-acetyl-D-glucosaminyl)-protein. The complex has different compositions in different species: In mammals it is often a homotrimer, in bacteria a heterotetramer of 2 different subunits.

Genes annotated directly (1):
- OGT (O-linked N-acetylglucosamine (GlcNAc) transferase): part of, IEA

Identifier: GO:0017122
Synonyms: O-GlcNAc transferase complex; UDP-N-acetylglucosamine-peptide N-acetylglucosaminyltransferase
Parent terms: is a intracellular protein-containing complex; is a transferase complex
